Organism: Homo sapiens
Source: Gene Ontology annotations
Aspect: biological process
Evidence codes: IDA direct assay; IEA electronic annotation; IMP mutant phenotype

Genes annotated directly (5):
- MSTO1 (misato mitochondrial distribution and morphology regulator 1): involved in, IMP PMID:28554942
- MIEF1 (mitochondrial elongation factor 1): involved in, IMP PMID:33632269
- YME1L1 (YME1 like 1 ATPase): involved in, IDA PMID:33237841; IEA
- PLD6 (phospholipase D family member 6): acts upstream of or within, IDA PMID:24599962
- PRKN (parkin RBR E3 ubiquitin protein ligase): involved in, IMP PMID:23453807

GO term: positive regulation of mitochondrial fusion
Any process that increases the frequency, rate or extent of merging of two or more mitochondria within a cell to form a single compartment.
Identifier: GO:0010636
Parent terms: is a regulation of mitochondrial fusion; is a positive regulation of organelle organization; is a positive regulation of developmental process
Regulates: positively regulates mitochondrial fusion
